secondary Parkinson disease
Homo sapiens, Rat Genome Database disease ontology annotations

Conditions which feature clinical manifestations resembling primary Parkinson's disease that are caused by a known or suspected condition. Examples include parkinsonism caused by vascular injury, drugs, trauma, toxin exposure, neoplasms, infections and degenerative or hereditary conditions. Clinical features may include bradykinesia, rigidity, parkinsonian gait, and masked facies. In general, tremor is less prominent in secondary parkinsonism than in the primary form. (From Joynt, Clinical Neurology, 1998, Ch38, pp39-42)

Identifier: DOID:13548
Synonyms: atherosclerotic parkinsonism; disorder presenting primarily with parkinsonism; secondary Parkinson's disease; secondary parkinsonism; Secondary Vascular Parkinson's Disease; secondary vascular Parkinson disease
Parent terms: is a Parkinsonism; is a neurodegenerative disease
Child terms with annotated genes: NEURODEVELOPMENTAL DISORDER WITH EARLY-ONSET PARKINSONISM AND BEHAVIORAL ABNORMALITIES (1); MPTP Poisoning (3)
Evidence codes: EXP inferred from experiment

Genes annotated directly (14):
- BCHE (butyrylcholinesterase): EXP from CTD PMID:30410011
- ABCB1 (ATP binding cassette subfamily B member 1): EXP from CTD PMID:26457621
- SNCA (synuclein alpha): EXP from CTD PMID:34332006
- RGS2 (regulator of G protein signaling 2): EXP from CTD PMID:18347610
- CNR2 (cannabinoid receptor 2): EXP from CTD PMID:27317300
- FMC1 (formation of mitochondrial complex V assembly factor 1): EXP from CTD PMID:29371327
- GDNF (glial cell derived neurotrophic factor): EXP from CTD PMID:19909981
- PRKN (parkin RBR E3 ubiquitin protein ligase): EXP from CTD PMID:15993444
- ATP13A2 (ATPase cation transporting 13A2): EXP from CTD PMID:22285144
- TFAM (transcription factor A, mitochondrial): EXP from CTD PMID:28595911
- NOS2 (nitric oxide synthase 2): EXP from CTD PMID:25634431
- SLC18A2 (solute carrier family 18 member A2): EXP from CTD PMID:34774656
- SHH (sonic hedgehog signaling molecule): EXP from CTD PMID:11771942
- PON1 (paraoxonase 1): EXP from CTD PMID:26457621

Further genes annotated to more specific terms (4):
- PTRHD1 (peptidyl-tRNA hydrolase domain containing 1)
- IL17A (interleukin 17A)
- AQP9 (aquaporin 9)
- INS (insulin)
